aortic disease
Rattus norvegicus, Rat Genome Database disease ontology annotations

An artery disease that is characterized by degeneration of the cells composing the aortic wall.

Identifier: DOID:520
Synonyms: aortic diseases; aortic disorder; Aortopathy; disorder of the aorta; Familial Aortopathy
Parent terms: is a artery disease
Child terms with annotated genes: aortic dissection (29); aortic atherosclerosis (15); Marfan syndrome (98); aortic aneurysm (147); aortic valve disease (341); Aortic Arch Syndromes (8); Overriding Aorta (73); Singleton Merten Syndrome (2); Aortic Injuries (2)
Further genes annotated only to more specific terms: 576
Evidence codes: IEP expression pattern; ISO sequence orthology

Genes annotated directly (24):
- Acta2 (actin alpha 2, smooth muscle): ISO from ClinVar PMID:19409525
- Bgn (biglycan): ISO from ClinVar PMID:25741868
- Cat (catalase): ISO from CTD PMID:25101153
- Lamc1 (laminin subunit gamma 1): ISO from CTD PMID:25101153
- Mmp2 (matrix metallopeptidase 2): ISO from CTD PMID:15545515
- Col5a2 (collagen type V alpha 2 chain): ISO from ClinVar PMID:25741868
- Smad6 (SMAD family member 6): ISO from ClinVar PMID:25741868
- Smad4 (SMAD family member 4): ISO PMID:25931195
- Tgfb2 (transforming growth factor, beta 2): ISO from ClinVar
- F8 (coagulation factor VIII): ISO from ClinVar PMID:10691849
- Efemp2 (EGF-like fibulin extracellular matrix protein 2): ISO from ClinVar PMID:22440127
- Smad3 (SMAD family member 3): ISO from ClinVar PMID:16199547
- Myh11 (myosin heavy chain 11): ISO from ClinVar PMID:24033266
- Fbn1 (fibrillin 1): ISO from ClinVar PMID:10533071
- Sod2 (superoxide dismutase 2): ISO from CTD PMID:25101153
- Mmp9 (matrix metallopeptidase 9): ISO from CTD PMID:15545515
- Col3a1 (collagen type III alpha 1 chain): ISO from ClinVar PMID:10706896
- Vcam1 (vascular cell adhesion molecule 1): IEP PMID:17873024
- Sod1 (superoxide dismutase 1): ISO from CTD PMID:25101153
- Tgfbr1 (transforming growth factor, beta receptor 1): ISO from ClinVar PMID:10025408
- Rbp4 (retinol binding protein 4): exacerbates, ISO PMID:25875385
- Mylk (myosin light chain kinase): ISO from ClinVar
- Fbn2 (fibrillin 2): ISO from ClinVar
- Slc2a10 (solute carrier family 2 member 10): ISO from ClinVar PMID:16550171
